Organism: Homo sapiens
Source: Human Phenotype Ontology gene annotations

Genes with this phenotype in their diseases (20):
- ALX3 (ALX homeobox 3): frontorhiny (OMIM:136760)
- ALX4 (ALX homeobox 4): frontonasal dysplasia with alopecia and genital anomaly (OMIM:613451, 2/2)
- ATP6V1B2 (ATPase H+ transporting V1 subunit B2): Zimmermann-Laband syndrome 2 (OMIM:616455, 2/2)
- BCOR (BCL6 corepressor): Oculofaciocardiodental syndrome (ORPHA:2712, very frequent); microphthalmia, syndromic 2 (OMIM:300166)
- CDH11 (cadherin 11): Elsahy-Waters syndrome (OMIM:211380, 1/2)
- CPAP (centrosome assembly and centriole elongation protein): microcephaly 6, primary, autosomal recessive (OMIM:608393, 2/2)
- EFNB1 (ephrin B1): craniofrontonasal syndrome (OMIM:304110, 1/5)
- FREM1 (FRAS1 related extracellular matrix 1): Oculotrichoanal syndrome (ORPHA:2717, occasional); oculotrichoanal syndrome (OMIM:248450, 9/10)
- FRMPD4 (FERM and PDZ domain containing 4): intellectual developmental disorder, X-linked 104 (OMIM:300983, 1/8)
- FZD2 (frizzled class receptor 2): autosomal dominant omodysplasia (OMIM:164745)
- H4C3 (H4 clustered histone 3): Tessadori-van Haaften neurodevelopmental syndrome 1 (OMIM:619758, 3/3)
- HNRNPK (heterogeneous nuclear ribonucleoprotein K): Au-Kline syndrome (OMIM:616580, 1/2)
- HSPA9 (heat shock protein family A (Hsp70) member 9): even-plus syndrome (OMIM:616854, 3/3)
- KAT6A (lysine acetyltransferase 6A): autosomal dominant intellectual disability-craniofacial anomalies-cardiac defects syndrome (OMIM:616268, 1/4)
- NAA10 (N-alpha-acetyltransferase 10, NatA catalytic subunit): Ogden syndrome (OMIM:300855, 1/8)
- NEK1 (NIMA related kinase 1): orofaciodigital syndrome II (OMIM:252100, frequent)
- RNU4-2 (RNA, U4 small nuclear 2): neurodevelopmental disorder with hypotonia, brain anomalies, distinctive facies, and absent language (OMIM:620851, 1/20)
- SCNM1 (sodium channel modifier 1): orofaciodigital syndrome 19 (OMIM:620107, 1/4)
- TBC1D32 (TBC1 domain family member 32): orofaciodigital syndrome IX (OMIM:258865)
- ZSWIM6 (zinc finger SWIM-type containing 6): Acromelic frontonasal dysplasia (ORPHA:1827, very frequent); acromelic frontonasal dysostosis (OMIM:603671)

Phenotype: Bifid nasal tip
A splitting of the nasal tip. Visually assessable vertical indentation, cleft, or depression of the nasal tip.
Identifier: HP:0000456
Synonyms: Bifid tip of nose; Cleft nasal tip
Parent terms: is a Abnormal nasal tip morphology
